# SNU1105

Organism: Homo sapiens
Source: Harmonizome dataset CCLE Cell Line Gene CNV Profiles
Set type: cell line
Association: gene-cell line associations by copy number variation of gene across cell lines
Measurement: copy number variation by microarray

cell line derived from central_nervous_system (Cancer Cell Line Encyclopedia)

High copy number (29):
PRAMEF10, PRAMEF4, NRCAM, LOC649330, HNRNPCL1, PRAMEF2, CSMD1, MGAM, MAP7D1, TRAPPC3, IGFBP4, SLC4A4, EVA1B, MNMIP1, THRAP3, PRIMPOL, RFPL4A, EIF5AL1, THOC3, CDK11A, CDK11B, SLC35E2A, LINC00339, CELA3A, CDC42,
GALNT15, CELA3B, ARHGEF35, STK10

Low copy number (238):
BUB1B, LINC01239, CYP2C18, GALM, ACTA2, STAMBPL1, SNX6, LIPN, ANKRD22, LIPJ, LIPF, LIPM, LIPK, RNLS, KLLN, PTEN, MFAP3L, CTNNB1, SLC9B2, PTPN1, ATAD1, PAPSS2, UCHL1, PHOX2B, DCAF4L1,
SLC30A9, NSUN7, PLA2G4F, PDS5A, LOC401127, ADARB2, LIAS, UGDH, CFL1P1, TEAD1, MIR4802, TMEM33, CHRNA9, BEND4, SHISA3, LOC344967, WDR19, RPL9, RFC1, SLIT3, ARAP2, MET, RHOH, KLF3-AS1, KLHL5,
SMIM14, UGDH-AS1, KLB, PTTG2, KLF3, MIR574, TLR6, TLR10, FAM114A1, MIR4801, GUF1, YIPF7, PGM2, RELL1, TLR1, NBPF11, SPATA21, APBB2, GNPDA2, N4BP2, CXXC4, UBE2K, NIPAL1, NFXL1, COMMD8,
COL6A5, CNGA1, CORIN, OR11H2, GABRA4, NWD2, ATP8A1, ATP10D, TMEM253, LINC00641, COX7B2, OR4K1, OR5AU1, OCIAD2, PGCKA1, TBC1D1, LMTK2, RBM47, ZNF219, RNASE8, RNASE7, ARHGEF40, SLC39A2, TPPP2, NDRG2,
TMEM156, OR4M1, RAB2B, TOX4, RPGRIP1, METTL3, SNORD8, SNORD9, SUPT16H, OR4K14, OR10G3, SALL2, OR4K15, SLC10A4, OR4K2, LOC400736, MBIP, PPP2R3C, PTCSC3, KLHL33, APEX1, OSGEP, PIP4P1, RNASE10, PNP,
OR4K17, OR11H4, OR4N5, RPPH1, SNORD126, CCNB1IP1, TTC5, OR11H6, PSMA6, RNASE12, OR11G2, TEP1, OR4K13, RNASE1, RNASE6, METTL17, EDDM3B, INSM2, EDDM3A, RNASE2, CNTN3, HNRNPC, TXK, NFKBIA, OR4K5,
OR6S1, OR4Q3, NKX2-8, NKX2-1, SFTA3, BRMS1L, RNASE9, RNASE11, GABRB1, RNASE3, SLAIN2, STIM2, FAM177A1, OCIAD1, PRAMEF9, PRAMEF15, PRAMEF14, PAX9, GRXCR1, PRORP, RALGAPA1, SLC25A21-AS1, CWH43, OR10G2, CHD8,
CENPE, PARP2, TBC1D19, OR4E2, ST8SIA1, ANG, RNASE4, CLEC14A, SSTR1, RNASE2CP, LIMCH1, MIR4275, SPTSSA, RNASE13, NEDD4L, ZAR1, FRYL, MIR4503, LMTK1, OR4L1, CPNE4, DTHD1, SPRNP1, FOXA1, ACTR3BP5,
ARHGAP5-AS1, LINC00639, SEMA6C, TNFAIP8L2-SCNM1, TIPE2, VPS72, SCNM1, TMOD4, LYSMD1, PSMD4, SYCE1, PIP5K1A, GPR33, G2E3, H3C13, LINC00999, BOLA1, H2AC20, H2AC21, H2BC21, SV2A, PRPF3, OR4N2, CIART, OTUD7B,
SF3B4, MTMR11, PCDH7, FALEC, ADAMTSL4, MCL1, MIR4257, ECM1, TARS2, PLEKHO1, DTD2, FCGR1A, GCNT2
